Organism: Drosophila melanogaster
Source: Alliance of Genome Resources disease annotations
Evidence codes: IEA electronic annotation

Associated genes (1):
- Smn (survival motor neuron): implicated via orthology, IEA based on SMN1 (Hsa) | implicated, CEA (PBac{WH}Smn<f01109>|Smn<X7>|M{Smn.T205I.FLAG}unspecified) PMID:22813737

Disease: intermediate spinal muscular atrophy
A childhood spinal muscular atrophy that is characterized by progressive muscular weakness and respiratory failure, develops in children between the ages of 6 and 12 months and drastically reduces length of life, and has material basis in mutations in the SMN1 or SMN2 genes that are required for the survival of motor neurons.
Identifier: DOID:0050530
Synonyms: SMA2; SMA II; spinal muscular atrophy 2; spinal muscular atrophy, infantile chronic form; spinal muscular atrophy, intermediate type; spinal muscular atrophy, type 2
Parent terms: is a autosomal recessive disease; is a childhood spinal muscular atrophy
